Cell Adhesion Molecules
Homo sapiens, Harmonizome dataset dbGAP Gene-Trait Associations

disease cluster belonging to disease group cardiovascular (Genetic Association Database)

Set type: trait
Association: gene-trait associations curated from genetic association studies
Measurement: genetic association by data aggregation from genome-wide association and other genetic association studies

Genes (49):
- MSRA (methionine sulfoxide reductase A)
- PPP1R9A (protein phosphatase 1 regulatory subunit 9A)
- SVIL (supervillin)
- SORCS3 (sortilin related VPS10 domain containing receptor 3)
- ZNF423 (zinc finger protein 423)
- NAV2 (neuron navigator 2)
- ODAD2 (outer dynein arm docking complex subunit 2)
- ATG5 (autophagy related 5)
- CLDN10 (claudin 10)
- H1-8 (H1.8 linker histone)
- ARID1B (AT-rich interaction domain 1B)
- MEOX2 (mesenchyme homeobox 2)
- MOXD1 (monooxygenase DBH like 1)
- PRMT8 (protein arginine methyltransferase 8)
- TBC1D1 (TBC1 domain family member 1)
- ROBO2 (roundabout guidance receptor 2)
- CSMD1 (CUB and Sushi multiple domains 1)
- MYT1L (myelin transcription factor 1 like)
- CNTNAP5 (contactin associated protein family member 5)
- EEF1E1 (eukaryotic translation elongation factor 1 epsilon 1)
- PTPRG (protein tyrosine phosphatase receptor type G)
- NKAIN2 (sodium/potassium transporting ATPase interacting 2)
- RORC (RAR related orphan receptor C)
- COBL (cordon-bleu WH2 repeat protein)
- CNIH3 (cornichon family AMPA receptor auxiliary protein 3)
- EPB41L4A (erythrocyte membrane protein band 4.1 like 4A)
- CATSPERE (catsper channel auxiliary subunit epsilon)
- ZNF57 (zinc finger protein 57)
- TNIK (TRAF2 and NCK interacting kinase)
- CTNNA2 (catenin alpha 2)
- NGEF (neuronal guanine nucleotide exchange factor)
- FGF12 (fibroblast growth factor 12)
- ZDHHC21 (zDHHC palmitoyltransferase 21)
- FAM178B (family with sequence similarity 178 member B)
- DPYS (dihydropyrimidinase)
- AQP10 (aquaporin 10)
- ATP8B2 (ATPase phospholipid transporting 8B2)
- PON1 (paraoxonase 1)
- CLEC4M (C-type lectin domain family 4 member M)
- PSMD3 (proteasome 26S subunit, non-ATPase 3)
- RYBP (RING1 and YY1 binding protein)
- PRKD1 (protein kinase D1)
- XYLT1 (xylosyltransferase 1)
- GNAL (G protein subunit alpha L)
- CYBA (cytochrome b-245 alpha chain)
- VANGL1 (VANGL planar cell polarity protein 1)
- RAB31 (RAB31, member RAS oncogene family)
- GRIN2B (glutamate ionotropic receptor NMDA type subunit 2B)
- ITGA11 (integrin subunit alpha 11)
